Organism: Rattus norvegicus
Source: Gene Ontology annotations
Aspect: biological process
Evidence codes: IEA electronic annotation; ISO sequence orthology

Genes annotated directly (2):
- Fstl3 (follistatin like 3): involved in, ISO
- Ints9 (integrator complex subunit 9): involved in, IEA

Further genes annotated to more specific terms (191):
Mir361, Mir100, Mtmr4, Mir106a, Nkx2-1, Mir130a, Mir101-2, Mir19b1, Rasl11b, Mirlet7c-2, Sostdc1, Mir214, Fam89b, Mir210, Hjv, Mir26b, Zbtb7a, Chrdl1, Mir205, Chrdl2, Pparg, Emilin1, Htra3, Fzd1, Mir20a,
Inhba, Gpr155, Spred1, Ski, Ppara, Pbld1, Bambi, Mir29b1, Mir195, Tmprss6, Tp53, Mir125b1, Mir9-3, Sost, Mir295-2, Mir199a2, Onecut2, Mir19a, Grem2, Cilp, Vasn, Fst, Mir93, Mir490, Spart,
Cav1, Spry1, Mir17, Skil, Mirlet7a1, Eng, Aspn, Vwc2, Tnfaip6, Notch1, Spred3, Stub1, Mir323, Tgfb3, Snx6, Mir675, Usp15, Cav2, Adamtsl2, Mirlet7f-1, Acvr1, Mir98, Fbn2, Magi2, Mir146a,
Cer1, Spred2, Smurf2, Cdh3, Hspa1a, Dlx1, Fkbp1a, Mir295-1, Mir140, Mirlet7c-1, Crim1, Glg1, Mir181a-1, Htra1, Mir322-2, Trim33, Mir26a1, Sfrp2, Strap, Lefty1, Mirlet7g, Hspa5, Peg10, Ccn3, Bcl9l,
Pdpk1, Mir499a, Chst11, Snx25, Pmepa1, Abl1, Dkk1, Dact2, Cd109, Ppm1a, Mir9-1, Nanog, Fbn1, Mir27b, Tcf7l2, Mir125b2, Wnt5a, Gdf15, Grem1, Eid2, Nog, Mir19b2, Ucma, Lrp1, Skor2,
Mir23a, Inha, Mir18a, Hspa1b, Mir29b-3, Mir322, Prdm16, Skor1, Crkl, Sorl1, Mir145, Xbp1, Tob1, Snx1, Mir29b2, Onecut1, Mir181a2, Smad7, Chrd, Mir142, Igsf1, Smurf1, Vwc2l, Sirt1, Sfrp1,
Mirlet7b, Mirlet7f-1os, Bmp2, Ryr1, Mirlet7f2, Nbl1, Adam17, Wnt1, Mir342, Cripto, Mir497, Spry2, Synj2bp, Lemd3, Lrp2, Tmem53, Zfp451, Dnm2, Hipk2, Ldlrad4, Erfe, Mir101a, Mirlet7a-2, Smad6, Cidea,
Ctdspl2, Twsg1, Tgfbr3, Bmper, Slc2a10, Wfikkn1, Mir204, Veph1, Il17rd, Wfikkn2, Tbx20, Gdf3, Ovol2, Mir9-2, Mir27a, Pin1

GO term: negative regulation of transmembrane receptor protein serine/threonine kinase signaling pathway
Any process that decreases the rate, frequency, or extent of the series of molecular signals generated as a consequence of a transmembrane receptor serine/threonine kinase binding to its physiological ligand.
Identifier: GO:0090101
Synonyms: negative regulation of transmembrane receptor protein serine/threonine kinase signalling pathway
Parent terms: is a negative regulation of signal transduction; is a regulation of transmembrane receptor protein serine/threonine kinase signaling pathway
Regulates: negatively regulates cell surface receptor protein serine/threonine kinase signaling pathway
Child terms with annotated genes: negative regulation of transforming growth factor beta receptor signaling pathway (123); negative regulation of BMP signaling pathway (71); negative regulation of activin receptor signaling pathway (18); negative regulation of SMAD protein signal transduction (41)
